Organism: Saccharomyces cerevisiae S288C
Source: Saccharomyces Genome Database phenotype annotations

Genes whose perturbation gives this phenotype (1):
- LCB3 (sphinganine kinase LCB3): null, classical genetics PMID:9195906

Phenotype: nutrient uptake: decreased (sphinganine)
Parent terms: is a nutrient uptake: decreased
